Curated gene-disease associations, DisGeNET
Organism: Homo sapiens
Each line gives the genes, then the name.

KRT6B -> PACHYONYCHIA CONGENITA 4
TNFRSF11A -> PAGET DISEASE OF BONE 2, EARLY-ONSET
SQSTM1 -> PAGET DISEASE OF BONE 3
ZNF687 -> PAGET DISEASE OF BONE 6
NLRP1 -> PALMOPLANTAR CARCINOMA, MULTIPLE SELF-HEALING
RSPO1 -> PALMOPLANTAR HYPERKERATOSIS WITH SQUAMOUS CELL CARCINOMA OF SKIN AND 46,XX SEX REVERSAL
GJA1 -> PALMOPLANTAR KERATODERMA AND CONGENITAL ALOPECIA 1
KANK2 -> PALMOPLANTAR KERATODERMA AND WOOLLY HAIR
MBTPS2 -> PALMOPLANTAR KERATODERMA, MUTILATING, WITH PERIORIFICIAL KERATOTIC PLAQUES, X-LINKED
KRT1, AQP5 -> PALMOPLANTAR KERATODERMA, NONEPIDERMOLYTIC
KRT16 -> PALMOPLANTAR KERATODERMA, NONEPIDERMOLYTIC, FOCAL 1
TRPV3 -> PALMOPLANTAR KERATODERMA, NONEPIDERMOLYTIC, FOCAL 2
KRT6C -> PALMOPLANTAR KERATODERMA, NONEPIDERMOLYTIC, FOCAL OR DIFFUSE
PDX1 -> PANCREATIC AGENESIS 1
GATA6 -> PANCREATIC AGENESIS AND CONGENITAL HEART DEFECTS
PTF1A -> PANCREATIC AND CEREBELLAR AGENESIS
BRCA2 -> PANCREATIC CANCER, SUSCEPTIBILITY TO, 2
PALB2 -> PANCREATIC CANCER, SUSCEPTIBILITY TO, 3
BRCA1 -> PANCREATIC CANCER, SUSCEPTIBILITY TO, 4
PNLIP -> PANCREATIC LIPASE DEFICIENCY
SDHAF2 -> PARAGANGLIOMAS 2 (disorder)
SDHC -> PARAGANGLIOMAS 3
SDHB, SDHC -> PARAGANGLIOMAS 4
SDHA -> PARAGANGLIOMAS 5
MEN1 -> PARATHYROID ADENOMA, SOMATIC
ALX4, MSX2 -> PARIETAL FORAMINA
MSX2 -> PARIETAL FORAMINA 1
ALX4 -> PARIETAL FORAMINA 2
SNCA -> PARKINSON DISEASE 1, AUTOSOMAL DOMINANT (disorder)
GIGYF2 -> PARKINSON DISEASE 11, AUTOSOMAL DOMINANT, SUSCEPTIBILITY TO
HTRA2 -> PARKINSON DISEASE 13, AUTOSOMAL DOMINANT, SUSCEPTIBILITY TO
PLA2G6 -> PARKINSON DISEASE 14, AUTOSOMAL RECESSIVE
FBXO7, SNCA -> PARKINSON DISEASE 15, AUTOSOMAL RECESSIVE (disorder)
VPS35 -> PARKINSON DISEASE 17
EIF4G1 -> PARKINSON DISEASE 18
DNAJC6 -> PARKINSON DISEASE 19A, JUVENILE-ONSET
DNAJC6 -> PARKINSON DISEASE 19B, EARLY-ONSET
SYNJ1 -> PARKINSON DISEASE 20, EARLY-ONSET
CHCHD2 -> PARKINSON DISEASE 22, AUTOSOMAL DOMINANT
VPS13C -> PARKINSON DISEASE 23, AUTOSOMAL RECESSIVE EARLY-ONSET
